Gene set: caprin2
Organism: Homo sapiens
Source: Harmonizome dataset GeneRIF Biological Term Annotations
Set type: biological term
Association: gene-biological term associations from literature-supported statements describing functions of genes
Measurement: association by literature curation
caprin family member 2. The protein encoded by this gene may be involved in the transitioning of erythroblasts from a highly proliferative state to a terminal phase of differentiation. High level expression of the encoded protein can lead to apoptosis. Several transcript variants encoding different isoforms have been found for this gene. [provided by RefSeq, Jul 2011] (NCBI Entrez Gene Database, 65981)

Genes (2):
- CAPRIN1 (cell cycle associated protein 1)
- CAPRIN2 (caprin family member 2)
